Orycteropus afer: curated Gene Ontology annotations
Source: UniProt-GOA
Evidence codes: ISS sequence or structural similarity

NADH dehydrogenase (ubiquinone) activity (molecular function, GO:0008137)
- MT-ND4L (NADH-ubiquinone oxidoreductase chain 4L): enables, ISS

nitrite reductase activity (molecular function, GO:0098809)
- MB (Myoglobin): enables, ISS

oxygen carrier activity (molecular function, GO:0005344)
- MB: enables, ISS

peroxidase activity (molecular function, GO:0004601)
- MB: enables, ISS

protein homodimerization activity (molecular function, GO:0042803)
- APOA1 (Apolipoprotein A-I): enables, ISS

water channel activity (molecular function, GO:0015250)
- AQP2 (Aquaporin-2): enables, ISS

positive regulation of cholesterol efflux (biological process, GO:0010875)
- APOA1: involved in, ISS

positive regulation of phagocytosis (biological process, GO:0050766)
- APOA1: involved in, ISS

positive regulation of phospholipid efflux (biological process, GO:1902995)
- APOA1: involved in, ISS

protein homotetramerization (biological process, GO:0051289)
- AQP2: involved in, ISS

protein stabilization (biological process, GO:0050821)
- APOA1: involved in, ISS

removal of superoxide radicals (biological process, GO:0019430)
- MB: involved in, ISS

water transport (biological process, GO:0006833)
- AQP2: involved in, ISS

apical plasma membrane (cellular component, GO:0016324)
- AQP2: located in, ISS

basolateral plasma membrane (cellular component, GO:0016323)
- AQP2: located in, ISS

cytoplasm (cellular component, GO:0005737)
- CRYAA (Alpha-crystallin A chain): located in, ISS

cytoplasmic vesicle membrane (cellular component, GO:0030659)
- AQP2: located in, ISS

mitochondrial inner membrane (cellular component, GO:0005743)
- MT-CYB (Cytochrome b): located in, ISS
- MT-ND4L: located in, ISS

nucleus (cellular component, GO:0005634)
- CRYAA: located in, ISS

plasma membrane (cellular component, GO:0005886)
- AQP2: located in, ISS

proton-transporting ATP synthase complex (cellular component, GO:0045259)
- MT-ATP8 (ATP synthase F(0) complex subunit 8): part of, ISS

respiratory chain complex I (cellular component, GO:0045271)
- MT-ND4L: part of, ISS

sarcoplasm (cellular component, GO:0016528)
- MB: located in, ISS
